TRAMP-dependent tRNA surveillance pathway
Danio rerio, Gene Ontology annotations

A nuclear tRNA surveillance pathway, dependent on the TRAMP exosome adaptor and the nuclear exosome.

Identifier: GO:0071038
Parent terms: is a nuclear RNA surveillance; is a tRNA surveillance
Aspect: biological process
Evidence codes: IBA biological aspect of ancestor

Genes annotated directly: involved in, IBA (4):
exosc10, exosc2, exosc9, zcchc7
